# SPINOCEREBELLAR ATAXIA, AUTOSOMAL RECESSIVE 1

Organism: Homo sapiens
Source: Enrichr library DisGeNET
Set type: genes associated with a disease
Resource: https://www.disgenet.org

Genes (13):
PIK3R5 MORF4 TDP1 SETX CANT1 POLG DHX16 FXN TTPA SACS PNKP DDX46 APTX
